Gene list: MP_ABNORMAL_XENOBIOTIC_PHARMACOKINETICS
Species: Mus musculus
Database: MSigDB 2026.2.Mm, Mammalian Phenotype Ontology
Description: any anomaly in the absorption, distribution, metabolism or elimination of a compound foreign to living organisms
Exact source: MP:0008875

Members (30):
Abcb1b, Slc10a1, Abcb1a, Gramd1c, Por, Cyp2e1, Cyp2a5, Nceh1, Slco2b1, Aldh1b1, As3mt, Gabra6, Gabrg2, Comt, Scgb1a1, Cyp1a1, Abcc3, Nr1i3, Slco1b2, Slc22a7, Atp1a3, Gstt1, Gstm1, Abcc2, Slc47a1,
Slc22a1, Lrrtm1, Slc28a1, Ahr, Cyp1a2
